Pathway: MAPK targets  Nuclear events mediated by MAP kinases
Species: Rattus norvegicus
Database: Reactome, Enrichment Map gene sets
Identifier: R-RNO-450282.1
Note: members projected from human orthologs

Genes (27):
Atf1, Atf2, Dusp3, Dusp4, Dusp6, Dusp7, Fos, Jun, Mapk1, Mapk10, Mapk11, Mapk14, Mapk3, Mapk7, Mapk8, Mapk9, Mapkapk2, Ppp2ca, Ppp2cb, Ppp2r1a, Ppp2r1b, Ppp2r5d, Rps6ka1, Rps6ka2, Rps6ka3,
Rps6ka5, Vrk3
